Organism: Homo sapiens
Source: Enrichr library Rummagene kinases
Set type: gene sets mined from supplementary tables of open-access papers
Resource: https://rummagene.com/

Genes (184):
POLR1G, SF3B3, PPM1F, PCM1, CZIB, ZC3H4, PMPCB, PTMA, WDR33, NUBPL, RCOR1, TRMT5, ACOX1, EPPK1, NIPA1, CREB1, PNKD, KMT2A, HDDC3, HOOK2, COPRS, TAB1, SPAG1, HMGCL, CALD1,
KMT2B, EEF2, PAWR, PRDX4, POMT2, SYF2, MCM7, RBBP6, RBX1, IDH3G, XRCC5, USP9X, MECR, MAZ, NHP2, APEH, ACTB, ZFR, RBM3, ZIC5, HNRNPR, ROCK2, SLC30A9, KRT8, RPAP1,
GFM1, VDAC1, PTGES2, ALDH18A1, VAPA, TAF15, MCEE, CCT6A, PTBP2, MCM4, SLC66A1, SNX6, NPM1, HNRNPC, GCDH, DDX17, MYH9, PUF60, SIN3A, FAS, PTBP1, SRSF9, MTPAP, HNRNPD, CPT2,
SART3, MIF, HCFC1, CNN3, TXLNG, FLNA, MLXIP, RPN1, DDX18, RBMX, XPO1, DAXX, PSMD8, BOLA3, FAF1, CLN6, HNRNPL, UBA1, PSMD4, PEG10, TWF1, CSTF2, DIP2B, DDX5, ITPR3,
SETD2, HNRNPCL1, ALDOA, SFPQ, EEF1D, COX5B, ZYX, SENP3, RRP1B, ATF1, RPP40, HMGN3, PRRC1, NIPBL, HNRNPK, SCO2, HNRNPCL4, DDX31, LARP1, BUB1B, PTBP3, ARPC4, NME1, CLSPN, SF3B2,
OAT, RCN2, APBB1, COX15, RABL6, MDC1, NOP56, SPTBN1, KHSRP, SEPTIN9, ATAD2, ARPIN, CDV3, FUS, KDM2A, PGAM5, TRA2B, MATR3, LMNA, RALY, XRCC1, SP3, HNRNPCL2, GNAI2, SNRPD2,
FUBP1, TRIM28, KDM5B, TOX4, RBBP7, EWSR1, ILF3, SRSF3, SRRM2, NT5M, SRSF5, SAMM50, HNRNPU, PQBP1, NLRX1, BTAF1, TMED8, RBM25, TTC4, DMAC1, PDCD5, RAN, SEPTIN6, EEF1B2, ERO1A,
NUCKS1, SUPT6H, TPR, EIF3B, MESD, STMN1, ATXN2, COX5A, PTCD1

Gene list: PMC8501228-mmc2.xlsx-Table S2 neo-N-termini HEK-293-Unnamed 2 EPHA3
Study: PMC8501228
